Organism: Mus musculus
Source: miEAA, GO Annotations indirect mature

microRNAs (18):
- mmu-miR-103-3p
- mmu-miR-15a-5p
- mmu-miR-208a-5p
- mmu-miR-297a-5p
- mmu-miR-3095-5p
- mmu-miR-329-3p
- mmu-miR-340-5p
- mmu-miR-362-3p
- mmu-miR-381-3p
- mmu-miR-425-5p
- mmu-miR-466f-3p
- mmu-miR-466i-3p
- mmu-miR-466l-3p
- mmu-miR-466m-3p
- mmu-miR-466o-3p
- mmu-miR-539-3p
- mmu-miR-669f-3p
- mmu-miR-873a-5p

microRNA set: perinuclear endoplasmic reticulum membrane (GO:1990578)
